Organism: Mus musculus
Source: Gene Ontology annotations
Aspect: biological process
Evidence codes: ISO sequence orthology

Genes annotated directly (1):
- Dpys (dihydropyrimidinase): involved in, ISO

Further genes annotated to more specific terms (5):
Fos, Jun, Slc39a4, Slc39a5, Tnfrsf11a

GO term: response to zinc ion starvation
Any process that results in a change in state or activity of a cell or an organism (in terms of movement, secretion, enzyme production, gene expression, etc.) as a result of a starvation stimulus, deprivation of zinc ion.
Identifier: GO:0120127
Parent terms: is a response to metal ion starvation
Child terms with annotated genes: cellular response to zinc ion starvation (5)
